Organism: Homo sapiens
Source: Harmonizome dataset KEGG Pathways
Set type: pathway
Association: protein-pathway associations from curated pathways
Measurement: association by literature curation

Genes (201):
CYFIP1, ACTN4, ARHGEF12, ARPC5L, CD14, ITGAM, PPP1CB, FGF8, F2R, FGF22, FGF14, ITGA3, DIAPH1, GIT1, ITGB7, PAK1, FGF12, MYLK, PXN, MAPK3, MYL2, ITGA9, FGF4, BCAR1, NCKAP1,
FGF3, ITGB5, GSN, PIP4K2B, MYH14, WAS, VAV2, CHRM3, CDC42, SSH2, ITGAV, CHRM1, DIAPH3, PIP5K1A, PIK3CA, PIK3CD, INS, CHRM5, PPP1R12A, PAK4, FGFR2, MYL12BP3, PFN2, FGFR4, SLC9A1,
FGD1, KRAS, FGF1, ITGA10, IQGAP1, ITGAD, PIK3R2, ITGB2, ITGA2, GNG12, FGF23, ITGA1, ARPC1A, FN1, ITGB3, SOS1, LIMK2, PDGFRA, ARHGEF1, PDGFB, ITGB1, CFL1, MAP2K2, MYH10, FGF6,
ACTN1, EGFR, PAK5, APC, MYLK2, IQGAP3, LIMK1, PIP4K2A, ARHGEF7, GNA12, BDKRB1, FGF11, NRAS, VAV3, CFL2, PFN4, FGF13, FGF16, MYL7, ARPC4, PIK3R1, MYL5, PIK3R3, ITGA2B, SCIN,
ITGAE, PIP5K1B, ITGB6, ARPC2, PTK2, SSH3, SOS2, TIAM1, ITGAX, SSH1, EZR, ITGA8, RAF1, BAIAP2, FGF20, ITGB8, RDX, GNA13, VAV1, WASF2, MAPK1, ITGA7, PDGFA, PIK3CG, F2,
RAC2, ROCK1, PIK3CB, PDGFRB, FGF10, APC2, WASL, ROCK2, RAC3, TMSB4X, MYL11, DOCK1, CRKL, MRAS, MSN, WASF1, ACTN3, EGF, VCL, CRK, ARHGEF6, FGF18, IQGAP2, FGD3, MYH9,
FGF7, NCKAP1L, FGF21, ITGA11, PPP1R12B, ABI2, ITGA6, DIAPH2, HRAS, PPP1CC, RRAS, RAC1, FGF9, ARPC3, MAP2K1, PPP1CA, ITGA4, ACTN2, PFN1, ITGAL, RRAS2, FGF5, FGF2, ARPC5, PFN3,
RHOA, BRAF, BDKRB2, ARPC1B, ARAF, CSK, TIAM2, TMSB4Y, PIK3R5, PAK3, CYFIP2, ARHGEF4, PAK2, ITGB4, MOS, CHRM2, MYL9, PIP4K2C, PIP5K1C, FGF17, FGFR3, PAK6, FGFR1, CHRM4, ITGA5,
FGF19

Gene list: regulation of actin cytoskeleton
Link: http://www.genome.jp/kegg/pathway/hsa/hsa04810.html
